# 2-(3-amino-3-carboxypropyl)histidine synthase activity

Organism: Caenorhabditis elegans
Source: Gene Ontology annotations
Aspect: molecular function
Evidence codes: IEA electronic annotation; ISS sequence or structural similarity

Catalysis of the reaction S-adenosyl-L-methionine + L-histidine-[translation elongation factor 2] = S-methyl-5-thioadenosine + 2-[(3S)-3-amino-3-carboxypropyl]-L-histidine-[translation elongation factor 2].

Genes annotated directly (2):
- dph-1 (2-(3-amino-3-carboxypropyl)histidine synthase subunit 1): contributes to, ISS | enables, IEA; ISS
- dph-2 (2-(3-amino-3-carboxypropyl)histidine synthase subunit 2): contributes to, ISS | enables, IEA

Identifier: GO:0090560
Parent terms: is a transferase activity, transferring alkyl or aryl (other than methyl) groups
